heat sensitivity: increased (part 8 of 10)
Saccharomyces cerevisiae S288C, Saccharomyces Genome Database phenotype annotations

Sensitivity to temperatures that are higher than optimal growth temperature.

Child terms with annotated genes: heat sensitivity: increased (hydrogen peroxide) (1); heat sensitivity: increased (2-deoxy-D-glucose) (1); heat sensitivity: increased (ricinoleic acid) (1); heat sensitivity: increased (glycerol) (1); heat sensitivity: increased ((1->6)-beta-D-glucan) (1); heat sensitivity: increased (glucitol) (1); heat sensitivity: increased (radicicol) (1)

Genes whose perturbation gives this phenotype, continued:
- RPL30: null, heterozygous diploid, systematic mutation set, elevated temperature (37°C) PMID:18780730
- ISC1: null, homozygous diploid, systematic mutation set, elevated temperature (37°C) PMID:18780730
- CSE2: null, classical genetics, elevated temperature (38°C) PMID:8336709; null, systematic mutation set, elevated temperature (37°C) PMID:19638689
- GTF1: null, homozygous diploid, systematic mutation set, elevated temperature (37°C) PMID:18780730
- DPB2 (DNA polymerase epsilon noncatalytic subunit): conditional, classical genetics, elevated temperature (37°C), exhibits clear temperature sensitivity PMID:18245343; conditional, classical genetics, elevated temperature (37°C), moderate temperature sensitivity with slow growth at the restrictive temperature PMID:18245343
- NBP35: conditional, classical genetics, elevated temperature (37°C) PMID:15660135; conditional, large-scale survey, elevated temperature (37°C), no growth PMID:18439903
- NBP1: conditional, classical genetics, elevated temperature (37°C) PMID:21785410
- RPS10B: null, homozygous diploid, systematic mutation set, elevated temperature (37°C) PMID:18780730
- DCS1: null, homozygous diploid, systematic mutation set, elevated temperature (37°C) PMID:18780730
- YCR087C-A: null, homozygous diploid, systematic mutation set, elevated temperature (37°C) PMID:18780730
- HIS7: null, homozygous diploid, systematic mutation set, elevated temperature (37°C) PMID:18780730
- NAT2: conditional, classical genetics, elevated temperature (37°C) PMID:8175741
- ERG13 (hydroxymethylglutaryl-CoA synthase): unspecified, classical genetics, elevated temperature (37°C), inviable at higher temperatures regardless of ergosterol supplementation PMID:6148937; conditional, large-scale survey, elevated temperature (30°C), no growth PMID:18439903
- IFM1: null, homozygous diploid, systematic mutation set, elevated temperature (37°C) PMID:18780730
- GAL4: conditional, classical genetics, elevated temperature (35°C) PMID:207666; reduction of function, classical genetics PMID:17553522
- EOS1: null, homozygous diploid, systematic mutation set, elevated temperature (37°C) PMID:18780730
- YHR020W: conditional, large-scale survey, elevated temperature (34°C), no growth PMID:18439903
- CYS3: null, homozygous diploid, systematic mutation set, elevated temperature (37°C) PMID:18780730
- CAB2: conditional, large-scale survey, elevated temperature (37°C), no growth PMID:18439903
- RPL17A: null, heterozygous diploid, systematic mutation set, elevated temperature (37°C) PMID:18780730
- RAD6: conditional, classical genetics, elevated temperature (37°C) PMID:10803884; conditional, classical genetics, elevated temperature (37°C), slight sensitivity PMID:10803884; null, classical genetics, nonpermissive temperature (39°C), strong proliferation defect PMID:1748683; 3 more
- PAF1: null, classical genetics, elevated temperature (38°C) PMID:12395202; null, classical genetics, elevated temperature (38°C) | sorbitol (1 M) PMID:12395202; null, homozygous diploid, systematic mutation set, elevated temperature (37°C) PMID:18780730; 1 more
- FYV12: null, homozygous diploid, systematic mutation set, elevated temperature (37°C) PMID:18780730
- RRG8: null, systematic mutation set, elevated temperature (39°C), weak heat-sensitivity; formation of smaller colonies than WT PMID:20398213
- SSN8: null, classical genetics, elevated temperature (37°C) PMID:10924455; null, homozygous diploid, systematic mutation set, elevated temperature (37°C) PMID:18780730; null, systematic mutation set, elevated temperature (39°C), weak heat-sensitivity; formation of smaller colonies than WT PMID:20398213
- TAF1: conditional, classical genetics, elevated temperature (37°C), strong growth defect PMID:9822704; conditional, classical genetics, elevated temperature (37°C) PMID:8774886; conditional, classical genetics, elevated temperature (37°C), mutations in region 4 (amino acids 199 - 303) confer temperature-conditional (ts) growth and transcr PMID:15143185; 1 more
- CYM1: null, homozygous diploid, systematic mutation set, elevated temperature (37°C) PMID:18780730
- NUP116: null, classical genetics, elevated temperature (37°C) PMID:1385442; null, classical genetics, elevated temperature (37°C), inviable PMID:7691829
- DHH1: null, classical genetics, elevated temperature (37°C), growth retardation rescued by SSD1 PMID:10234786; null, homozygous diploid, systematic mutation set, elevated temperature (37°C) PMID:18780730; null, systematic mutation set, elevated temperature (39°C), strong heat-sensitivity; absence of growth PMID:20398213; 2 more
- TPS1: null, systematic mutation set, elevated temperature (39°C), strong heat-sensitivity; absence of growth PMID:20398213
- YPK1: null, homozygous diploid, systematic mutation set, elevated temperature (37°C) PMID:18780730; null, systematic mutation set, elevated temperature (39°C), strong heat-sensitivity; absence of growth PMID:20398213; reduction of function, systematic mutation set, elevated temperature (39°C) PMID:34663920
- NUP159: conditional, classical genetics, nonpermissive temperature (37°C) PMID:15574330; reduction of function, classical genetics PMID:16361228
- CDC13: reduction of function, classical genetics, elevated temperature (36°C) PMID:7565765; reduction of function, classical genetics, elevated temperature (36°C) PMID:9042864; conditional, classical genetics, elevated temperature (36°C) PMID:17248617; 11 more
- VID22: null, homozygous diploid, systematic mutation set, elevated temperature (37°C) PMID:18780730; null, systematic mutation set, elevated temperature (39°C), weak heat-sensitivity; formation of smaller colonies than WT PMID:20398213; null, classical genetics, elevated temperature (37°C), slightly impaired colony formation at 37 deg C PMID:23222485; 1 more
- IPI1 (Ipi1p): conditional, large-scale survey, elevated temperature (37°C), no growth PMID:18439903
- MAK31: null, homozygous diploid, systematic mutation set, elevated temperature (37°C) PMID:18780730
- MGM1: null, homozygous diploid, systematic mutation set, elevated temperature (37°C) PMID:18780730
- ECM18: null, homozygous diploid, systematic mutation set, elevated temperature (37°C) PMID:18780730
- DHR2: conditional, large-scale survey, elevated temperature (34°C), no growth; slow growth at 30 deg C PMID:18439903
- ACT1: conditional, classical genetics, elevated temperature (36°C) PMID:2656402; conditional, homozygous diploid, elevated temperature (36°C) PMID:2656402; conditional, classical genetics, elevated temperature (37°C), act1-3 allele contains same two mutational changes PMID:6379652; 3 more
- EFT2: conditional, classical genetics, semi-permissive temperature (30°C) PMID:19338753; null, systematic mutation set, elevated temperature (39°C), weak heat-sensitivity; formation of smaller colonies than WT PMID:20398213; conditional, classical genetics, nonpermissive temperature (37°C), in eft1 eft2 knockout to study allelic effects; eft2-D696A inviable at 37 °C PMID:16950777; 3 more
- MPE1: conditional, classical genetics, elevated temperature (37°C) PMID:11713271; conditional, classical genetics, elevated temperature (37°C) PMID:25135474
- GUK1: conditional, large-scale survey, elevated temperature (34°C), no growth PMID:18439903
- BEM4: null, classical genetics, elevated temperature (37°C) PMID:8754839; null, classical genetics, elevated temperature (37°C) PMID:8754840; null, homozygous diploid, systematic mutation set, elevated temperature (37°C) PMID:18780730; 2 more
- PET117: null, systematic mutation set, elevated temperature (39°C), weak heat-sensitivity; formation of smaller colonies than WT PMID:20398213
- COX16: null, homozygous diploid, systematic mutation set, elevated temperature (37°C) PMID:18780730
- NUD1: conditional, classical genetics, elevated temperature (37°C), cell integrity is compromised with 90% of cells lysing after 12 hours at elevated temperature; 1M so PMID:15313466; conditional, classical genetics, elevated temperature (37°C), cell integrity is compromised with 50% of cells lysing after 12 hours at elevated temperature; 1M so PMID:15313466; conditional, classical genetics, elevated temperature (37°C), cell integrity is compromised with increased cell lysis; addition of 1M sorbitol remediates the cell PMID:15313466; 1 more
- CHS6: conditional, classical genetics, elevated temperature (37°C), heat sensitivity is suppressed by 1 M sorbitol or 0.25 M KCl PMID:1532231; null, classical genetics, elevated temperature (37°C) PMID:16498409
- RSM25: null, homozygous diploid, systematic mutation set, elevated temperature (37°C) PMID:18780730
- VMA8: null, homozygous diploid, systematic mutation set, elevated temperature (37°C) PMID:18780730
- WHI3: null, homozygous diploid, systematic mutation set, elevated temperature (37°C) PMID:18780730; null, systematic mutation set, elevated temperature (39°C), medium heat-sensitivity PMID:20398213
- ASM4: null, homozygous diploid, systematic mutation set, elevated temperature (37°C) PMID:18780730
- RPN5: conditional, large-scale survey, elevated temperature (37°C), no growth PMID:18439903; null, heterozygous diploid, systematic mutation set, elevated temperature (37°C) PMID:18780730
- RPN14: null, classical genetics, elevated temperature (33°C) PMID:19446322
- NIP1: conditional, classical genetics, elevated temperature (37°C) PMID:9722586
- PRP5: conditional, classical genetics, elevated temperature (37°C) PMID:17388687; conditional, classical genetics, elevated temperature (36°C) PMID:5488085
- VPS3: null, homozygous diploid, systematic mutation set, elevated temperature (37°C) PMID:18780730; null, classical genetics, elevated temperature (36°C) PMID:23325927
- RPC34: conditional, classical genetics, elevated temperature (37°C), leaky PMID:1400451
- SUI1: conditional, classical genetics, elevated temperature (37°C) PMID:2179049; conditional, classical genetics, elevated temperature (37°C) PMID:8138178; conditional, large-scale survey, elevated temperature (37°C), no growth PMID:18439903
- RPL16B: null, homozygous diploid, systematic mutation set, elevated temperature (37°C) PMID:18780730
- YAH1: conditional, classical genetics, elevated temperature (37°C) PMID:11788607
- MDY2: null, homozygous diploid, systematic mutation set, elevated temperature (37°C) PMID:18780730; null, classical genetics, elevated temperature (40°C) PMID:21619481; null, classical genetics, elevated temperature (38°C) PMID:23285234; 1 more
- CDC23 (anaphase promoting complex subunit CDC23): conditional, classical genetics, elevated temperature (37°C) PMID:7736579; conditional, classical genetics, elevated temperature (36°C) PMID:17248617
- SEC4: conditional, classical genetics, elevated temperature (37°C) PMID:3552249
- SLI15: null, homozygous diploid, systematic mutation set, elevated temperature (37°C) PMID:18780730
- IRC19: null, homozygous diploid, systematic mutation set, elevated temperature (37°C) PMID:18780730
- UTR1: null, homozygous diploid, systematic mutation set, elevated temperature (37°C) PMID:18780730
- UPS1: null, homozygous diploid, systematic mutation set, elevated temperature (37°C) PMID:18780730
- RPS14A: reduction of function, systematic mutation set, elevated temperature (39°C) PMID:34663920
- TMA23: null, homozygous diploid, systematic mutation set, elevated temperature (37°C) PMID:18780730
- IQG1: null, classical genetics, elevated temperature (37°C) PMID:22328503
- APQ12: null, systematic mutation set, elevated temperature (39°C), medium heat-sensitivity PMID:20398213
- FUN30: null, classical genetics, elevated temperature PMID:10454593
- RPC11: conditional, large-scale survey, elevated temperature (37°C), no growth PMID:18439903
- SEC2: conditional, classical genetics, elevated temperature (37°C) PMID:20444978
- ATG11 (autophagy protein ATG11): null, classical genetics, YPGE | elevated temperature (37°C) PMID:34096604; null, classical genetics, elevated temperature (37°C), significant reduction in growth at 37°C PMID:40173187
- ORC5: conditional, classical genetics, elevated temperature (37°C) PMID:7579692; conditional, classical genetics, elevated temperature (37°C) PMID:12865298; conditional, classical genetics, elevated temperature (37°C), growth defect PMID:18211918
- KIN28: conditional, classical genetics, elevated temperature (37°C), unable to grow at elevated temperature in the presence of 0.2 μM chloromethylketone (CMK), an ATP an PMID:27477907
- RPS19A: null, homozygous diploid, systematic mutation set, elevated temperature (37°C) PMID:18780730
- CCM1: null, homozygous diploid, systematic mutation set, elevated temperature (37°C) PMID:18780730
- PSH1: null, homozygous diploid, systematic mutation set, elevated temperature (37°C) PMID:18780730
- ATS1: null, classical genetics, elevated temperature (38°C), partially rescued by 1 M sorbitol PMID:11994165; conditional, classical genetics, elevated temperature (39°C) PMID:18466297; null, classical genetics, elevated temperature (39°C) PMID:18466297; 1 more
- CKB2: null, homozygous diploid, systematic mutation set, elevated temperature (37°C) PMID:18780730
- KOG1: reduction of function, classical genetics, elevated temperature (37°C) PMID:40568955
- CDC21: conditional, classical genetics, elevated temperature (36°C) PMID:17248617
- COG6 (Golgi transport complex subunit COG6): null, homozygous diploid, systematic mutation set, elevated temperature (37°C) PMID:18780730; null, classical genetics, YPD | elevated temperature (37°C), decreased growth at elevated temperature PMID:40557545
- UME6: null, homozygous diploid, systematic mutation set, elevated temperature (37°C) PMID:18780730; null, systematic mutation set, elevated temperature (39°C), strong heat-sensitivity; absence of growth PMID:20398213
- KAE1: conditional, large-scale survey, elevated temperature (34°C), no growth PMID:18439903
- TRP3: null, systematic mutation set, elevated temperature (37°C) PMID:19638689; null, systematic mutation set, elevated temperature (39°C), weak heat-sensitivity; formation of smaller colonies than WT PMID:20398213
- FPR2: null, homozygous diploid, systematic mutation set, elevated temperature (37°C) PMID:18780730
- BNR1: null, classical genetics, elevated temperature (37°C) PMID:23671312
- NMT1 (glycylpeptide N-tetradecanoyltransferase NMT1): conditional, classical genetics, elevated temperature (40°C) PMID:8955162; conditional, classical genetics, elevated temperature (30°C) PMID:8955162; conditional, classical genetics, elevated temperature (39°C) PMID:8955162; 4 more
- RPB3: conditional, classical genetics, elevated temperature (38°C) PMID:2685562; conditional, classical genetics, elevated temperature (37°C) PMID:10673505
- PUP3: conditional, large-scale survey, elevated temperature (34°C), no growth PMID:18439903
- SPE1: null, classical genetics, YPGE | elevated temperature (37°C) PMID:34096604
- ARC35: conditional, classical genetics, elevated temperature (37°C) PMID:7929582; conditional, classical genetics, elevated temperature (37°C) PMID:10749918
- MAD1: null, homozygous diploid, systematic mutation set, elevated temperature (37°C) PMID:18780730
- CHO1: null, classical genetics, ethanolamine-containing | elevated temperature (37°C) PMID:28065784
- ERG8: null, classical genetics, elevated temperature (33°C) PMID:200835
- EDC2: null, classical genetics, elevated temperature (41°C) PMID:19682251
- DCI1: null, systematic mutation set, elevated temperature (39°C), weak heat-sensitivity; formation of smaller colonies than WT PMID:20398213
- SRP1: conditional, large-scale survey, elevated temperature (37°C), no growth PMID:18439903; conditional, classical genetics, elevated temperature (37°C) PMID:18984568
- OXA1: null, homozygous diploid, systematic mutation set, elevated temperature (37°C) PMID:18780730
- MGT1: null, classical genetics, elevated temperature (36°C) PMID:9017389
- YDR341C: conditional, large-scale survey, elevated temperature (30°C), no growth PMID:18439903
- NPT1: null, homozygous diploid, systematic mutation set, elevated temperature (37°C) PMID:18780730; null, systematic mutation set, elevated temperature (39°C), strong heat-sensitivity; absence of growth PMID:20398213
- ELO2: null, homozygous diploid, systematic mutation set, elevated temperature (37°C) PMID:18780730; null, classical genetics, elevated temperature (36°C) PMID:23325927; null, classical genetics, elevated (40°C) PMID:32212314; 1 more
- MCD4: conditional, classical genetics, elevated temperature (35°C) PMID:9335583; conditional, classical genetics, elevated temperature (36°C) PMID:11470244; null, heterozygous diploid, systematic mutation set, elevated temperature (37°C) PMID:18780730
- APC11: conditional, classical genetics, elevated temperature (34°C) PMID:10888670
- UBA1: reduction of function, classical genetics, elevated temperature (37°C) PMID:30054382
- DRS2: null, homozygous diploid, systematic mutation set, elevated temperature (37°C) PMID:18780730
- MEH1: null, homozygous diploid, systematic mutation set, elevated temperature (37°C) PMID:18780730; null, systematic mutation set, elevated temperature (39°C), weak heat-sensitivity; formation of smaller colonies than WT PMID:20398213
- SOK2: null, systematic mutation set, elevated temperature (39°C), weak heat-sensitivity; formation of smaller colonies than WT PMID:20398213
- SEC53: conditional, classical genetics, elevated temperature (36°C) PMID:6369318
- GIT1: null, homozygous diploid, systematic mutation set, elevated temperature (37°C) PMID:18780730
- RPL11B: null, homozygous diploid, systematic mutation set, elevated temperature (37°C) PMID:18780730
- TIF3: null, systematic mutation set, elevated temperature (39°C), strong heat-sensitivity; absence of growth PMID:20398213
- GRR1: null, homozygous diploid, systematic mutation set, elevated temperature (37°C) PMID:18780730; null, systematic mutation set, elevated temperature (39°C), strong heat-sensitivity; absence of growth PMID:20398213
- RPR1: reduction of function, classical genetics, elevated temperature (37°C) PMID:8903341
- RRS1: conditional, classical genetics, elevated temperature (35°C) PMID:26122634
- MRPL9: null, homozygous diploid, systematic mutation set, elevated temperature (37°C) PMID:18780730; overexpression, systematic mutation set, elevated temperature (39°C), exacerbates toxicity PMID:27693355
- RSM24: null, homozygous diploid, systematic mutation set, elevated temperature (37°C) PMID:18780730
- SSU72: conditional, classical genetics, elevated temperature (37°C) PMID:19324962
- KRE6: null, homozygous diploid, systematic mutation set, elevated temperature (37°C) PMID:18780730
- COG8: null, homozygous diploid, systematic mutation set, elevated temperature (37°C) PMID:18780730; null, classical genetics, YPD | elevated temperature (37°C), decreased growth at elevated temperature PMID:40557545
- CDC6: conditional, classical genetics, elevated temperature (37°C) PMID:9892652; conditional, classical genetics, elevated temperature (36°C) PMID:17248617; reduction of function, classical genetics, elevated temperature (37°C) PMID:29795547
- CEM1: null, homozygous diploid, systematic mutation set, elevated temperature (37°C) PMID:18780730
- PRP11: conditional, classical genetics, elevated temperature (36°C) PMID:5488085
- DST1: null, homozygous diploid, systematic mutation set, elevated temperature (37°C) PMID:18780730; null, systematic mutation set, elevated temperature (39°C), medium heat-sensitivity PMID:20398213
- DOT1: null, systematic mutation set, elevated temperature (39°C), weak heat-sensitivity; formation of smaller colonies than WT PMID:20398213
- SBH1: reduction of function, classical genetics, elevated temperature (37°C) PMID:36639027
- ISA1: null, homozygous diploid, systematic mutation set, elevated temperature (37°C) PMID:18780730
- FYV7: null, homozygous diploid, systematic mutation set, elevated temperature (37°C) PMID:18780730
- MRPL24: null, homozygous diploid, systematic mutation set, elevated temperature (37°C) PMID:18780730
- CKS1 (cyclin-dependent protein kinase regulatory subunit CKS1): conditional, classical genetics, elevated temperature (37°C) PMID:8491379; null, classical genetics PMID:15467473
- PRP24 (U6 snRNP complex subunit PRP24): conditional, classical genetics, elevated temperature (37°C) PMID:2676722; null, heterozygous diploid, systematic mutation set, elevated temperature (37°C) PMID:18780730
- PIK1: conditional, classical genetics, elevated temperature (35°C), partially supressed by 1M sorbitol PMID:10567405; conditional, classical genetics, elevated temperature (37°C) PMID:8194527; conditional, classical genetics, elevated temperature (37°C) PMID:10587649; 3 more
- RPN11: conditional, classical genetics, elevated temperature (37°C) PMID:11157770; reduction of function, classical genetics, elevated temperature (37°C) PMID:11157770; conditional, classical genetics, elevated temperature (36°C) PMID:19773362; 2 more
- RPS15 (40S ribosomal protein uS19 RPS15): null, heterozygous diploid, systematic mutation set, elevated temperature (37°C) PMID:18780730
- YCR099C: overexpression, systematic mutation set, elevated temperature (39°C), exacerbates toxicity PMID:27693355
- YMR1: overexpression, systematic mutation set, elevated temperature (39°C), exacerbates toxicity PMID:27693355
- PEP7 (phosphatidylinositol-3-phosphate binding protein): null, homozygous diploid, systematic mutation set, elevated temperature (37°C) PMID:18780730; null, systematic mutation set, elevated temperature (37°C) PMID:19638689
- TUS1: null, homozygous diploid, systematic mutation set, elevated temperature (37°C) PMID:18780730
- ICS3: null, systematic mutation set, elevated temperature (37°C) PMID:19638689
- PAM18: conditional, classical genetics PMID:16105940; conditional, classical genetics, elevated temperature (37°C) PMID:17452317
- GFD2: null, systematic mutation set, elevated temperature (39°C), strong heat-sensitivity; absence of growth PMID:20398213
- SNF8: null, homozygous diploid, systematic mutation set, elevated temperature (37°C) PMID:18780730
- MSH1: null, homozygous diploid, systematic mutation set, elevated temperature (37°C) PMID:18780730
- ARP3: conditional, classical genetics, elevated temperature (37°C) PMID:9210376; null, heterozygous diploid, systematic mutation set, elevated temperature (37°C) PMID:18780730
- YJU2: conditional, large-scale survey, elevated temperature (37°C), no growth PMID:18439903
- RTT109 (H3 histone acetyltransferase RTT109): null, homozygous diploid, systematic mutation set, elevated temperature (37°C) PMID:18780730
- ALG6: null, homozygous diploid, systematic mutation set, elevated temperature (37°C) PMID:18780730
- FMT1: null, systematic mutation set, elevated temperature (37°C) PMID:19638689
- RRI2: overexpression, systematic mutation set, elevated temperature (39°C), exacerbates toxicity PMID:27693355
- PPT2: null, homozygous diploid, systematic mutation set, elevated temperature (37°C) PMID:18780730
- UBA3 (NEDD8-activating protein UBA3): null, homozygous diploid, systematic mutation set, elevated temperature (37°C) PMID:18780730
- FMP30: null, systematic mutation set, elevated temperature (39°C), medium heat-sensitivity PMID:20398213
- PAH1: conditional, classical genetics, elevated temperature (37°C) PMID:17971454; null, homozygous diploid, systematic mutation set, elevated temperature (37°C) PMID:18780730; null, classical genetics, elevated temperature (37°C) PMID:27044741; 1 more
- ETT1: null, homozygous diploid, systematic mutation set, elevated temperature (37°C) PMID:18780730
- STL1: null, classical genetics PMID:17434487
- BNI1: null, homozygous diploid, systematic mutation set, elevated temperature (37°C) PMID:18780730; null, systematic mutation set, elevated temperature (37°C) PMID:19638689; null, classical genetics, elevated temperature (37°C) PMID:23671312
- MEX67 (Mex67p): conditional, classical genetics, elevated temperature (37°C) PMID:22921936
- RPS20: null, heterozygous diploid, systematic mutation set, elevated temperature (37°C) PMID:18780730
- SAT4: null, systematic mutation set, elevated temperature (39°C), medium heat-sensitivity PMID:20398213; reduction of function, systematic mutation set, elevated temperature (42°C) PMID:34663920
- AIM34: null, systematic mutation set, elevated temperature (39°C), weak heat-sensitivity; formation of smaller colonies than WT PMID:20398213
- TEM1: conditional, classical genetics PMID:7935462; conditional, classical genetics, elevated temperature (33°C) PMID:26090959
- CDC60: conditional, classical genetics, elevated temperature (36°C) PMID:2407608
- RPB5: conditional, classical genetics, elevated temperature (37°C) PMID:9860960; conditional, large-scale survey, elevated temperature (37°C), no growth PMID:18439903; reduction of function, classical genetics, elevated temperature (37°C) PMID:29133017
- ERG3: null, homozygous diploid, systematic mutation set, elevated temperature (37°C) PMID:18780730
- SMD1 (mRNA splicing protein SMD1): conditional, classical genetics, elevated temperature (37°C) PMID:10747032
- BUD13: null, classical genetics, elevated temperature (37°C) PMID:15565172
- TEN1: conditional, classical genetics, elevated temperature (37°C) PMID:11230140; conditional, classical genetics, elevated temperature (36°C) PMID:19752213
- EFG1: null, classical genetics, elevated temperature (37°C) PMID:16510898; null, homozygous diploid, systematic mutation set, elevated temperature (37°C) PMID:18780730; null, systematic mutation set, elevated temperature (37°C) PMID:19638689
- OCA1: null, homozygous diploid, systematic mutation set, elevated temperature (37°C) PMID:18780730
- ATP23: null, homozygous diploid, systematic mutation set, elevated temperature (37°C) PMID:18780730
- RNR1 (ribonucleotide-diphosphate reductase subunit RNR1): null, systematic mutation set, elevated temperature (39°C), medium heat-sensitivity PMID:20398213
- TOS3: null, classical genetics, heat shock, 53 °C (3min) PMID:35194654; overexpression, classical genetics, heat shock, 53 °C (3min) PMID:35194654
- TRM8: null, systematic mutation set, elevated temperature (37°C) PMID:19638689
- IES6: null, homozygous diploid, systematic mutation set, elevated temperature (37°C) PMID:18780730; null, systematic mutation set, elevated temperature (37°C) PMID:19638689; null, systematic mutation set, elevated temperature (39°C), strong heat-sensitivity; absence of growth PMID:20398213
- HTB2: reduction of function, classical genetics, elevated temperature (37°C), doubling time almost doubled PMID:31337617; reduction of function, classical genetics, elevated temperature (37°C), doubling time increased by 50% PMID:31337617
- IPA1 (putative polyadenylation protein): null, classical genetics, elevated temperature (37°C), exacerbation of the slow growth defect observed at 30 deg C; rescued by extra copies of YSH1 PMID:32009536
- PDI1: conditional, classical genetics, elevated temperature (37°C) PMID:19233841
- RPS10A: null, homozygous diploid, systematic mutation set, elevated temperature (37°C) PMID:18780730
- END3: conditional, classical genetics, elevated temperature (37°C) PMID:8380177; null, homozygous diploid, systematic mutation set, elevated temperature (37°C) PMID:18780730; null, systematic mutation set, elevated temperature (37°C) PMID:19638689; 1 more
- HSM3: null, homozygous diploid, systematic mutation set, elevated temperature (37°C) PMID:18780730; null, classical genetics, elevated temperature (37°C) PMID:19217412; null, systematic mutation set, elevated temperature (39°C), weak heat-sensitivity; formation of smaller colonies than WT PMID:20398213
- GRX2: null, classical genetics, elevated temperature (39°C) PMID:29790350
- PAN1: conditional, classical genetics, restrictive temperature (37°C) PMID:16171804
- THI80: conditional, large-scale survey, elevated temperature (34°C), no growth PMID:18439903
- TPS2 (trehalose-phosphatase TPS2): null, homozygous diploid, systematic mutation set, elevated temperature (37°C) PMID:18780730; null, systematic mutation set, elevated temperature (37°C) PMID:19638689; null, systematic mutation set, elevated temperature (39°C), medium heat-sensitivity PMID:20398213
- TUM1: null, systematic mutation set, elevated temperature (39°C), weak heat-sensitivity; formation of smaller colonies than WT PMID:20398213
- RSM18: null, homozygous diploid, systematic mutation set, elevated temperature (37°C) PMID:18780730
- BDP1: conditional, classical genetics, elevated temperature (37°C) PMID:11971960
- PUS7: null, homozygous diploid, systematic mutation set, elevated temperature (37°C) PMID:18780730
- BUD16: null, homozygous diploid, systematic mutation set, elevated temperature (37°C) PMID:18780730; null, systematic mutation set, elevated temperature (37°C) PMID:19638689
- CDC37: conditional, classical genetics, elevated temperature (37°C) PMID:7002718; conditional, classical genetics, elevated temperature (37°C) PMID:8885235; reduction of function, classical genetics, elevated temperature (39°C) PMID:40902971
- AIM10: null, homozygous diploid, systematic mutation set, elevated temperature (37°C) PMID:18780730; null, systematic mutation set, elevated temperature (37°C) PMID:19638689
- TOM1: conditional, classical genetics, elevated temperature (37°C) PMID:10395901; conditional, classical genetics, elevated temperature (35°C), cells arrest growth with a single bud PMID:11238398; null, classical genetics, elevated temperature (38°C) PMID:18314501; 3 more
